MRTFA (Homo sapiens): relations recorded in curated interaction databases

MRTFA interacts with A2M (IntAct) [PMID 32814053]; ACTB (BioGRID) [PMID 21670154, 34079125, 35271311]; ACTC1 (BioGRID) [PMID 30890647]; ACTG1 (BioGRID) [PMID 35271311]; APBB2 (IntAct) [PMID 32814053]; APEX1 (BioGRID) [PMID 28986522]; APP (IntAct) [PMID 32814053]; ATXN1 (IntAct) [PMID 32814053]; ATXN3 (IntAct) [PMID 32814053]; BAG2 (BioGRID) [PMID 33961781]; BCL7A (IntAct/BioGRID) [PMID 28514442, 33961781]; CEP19 (IntAct/BioGRID) [PMID 26638075]; CEP63 (IntAct/BioGRID) [PMID 26638075]; CUL4B (BioGRID) [PMID 30945288]; CXCL9 (IntAct) [PMID 33179750]; DCTN1 (IntAct) [PMID 32814053]; DNMT1 (BioGRID) [PMID 25854163]; ELAVL4 (IntAct) [PMID 32814053]; EP300 (BioGRID) [PMID 26476216]; FHL2 (BioGRID) [PMID 33961781]; FUNDC2 (IntAct/BioGRID) [PMID 30021884]; GFAP (IntAct) [PMID 32814053]; GSK3B (BioGRID) [PMID 21965288]; HDAC1 (BioGRID) [PMID 34709266]; HSPA1A (BioGRID) [PMID 33961781].
MRTFA interacts with HSPA1B (BioGRID) [PMID 33961781]; HSPA2 (BioGRID) [PMID 33961781]; HSPA7 (BioGRID) [PMID 33961781]; HTT (IntAct) [PMID 32814053]; JPH3 (IntAct) [PMID 32814053]; KBTBD4 (BioGRID) [PMID 33417871]; KDM1A (BioGRID) [PMID 34709266]; KDM3A (BioGRID) [PMID 17991879]; KIAA0753 (IntAct/BioGRID) [PMID 26638075]; KPNA3 (IntAct) [PMID 20818336]; LCA5 (IntAct/BioGRID) [PMID 26638075]; MAP1LC3A (IntAct/BioGRID) [PMID 35044719]; MAP1LC3B (IntAct/BioGRID) [PMID 35044719]; MAPK1 (IntAct/BioGRID) [PMID 31980649]; MRTFB (IntAct/BioGRID) [PMID 14565952]; MVP (BioGRID) [PMID 24722188]; MYC (IntAct) [PMID 21150319]; MYOCD (BioGRID) [PMID 14970199]; NCOA3 (BioGRID) [PMID 17360478]; NOS3 (IntAct) [PMID 32814053]; NXF1 (BioGRID) [PMID 22658674]; OPTN (IntAct) [PMID 32814053]; PEX14 (BioGRID) [PMID 34079125]; PEX26 (IntAct) [PMID 32814053]; PFN1 (BioGRID) [PMID 34079125].
MRTFA interacts with PHF21A (BioGRID) [PMID 34709266]; PRKN (IntAct) [PMID 32814053]; PSEN1 (IntAct) [PMID 32814053]; PSEN2 (IntAct) [PMID 32814053]; RCOR1 (BioGRID) [PMID 34709266]; RELA (BioGRID) [PMID 37199168]; RPGRIP1 (IntAct/BioGRID) [PMID 26638075]; S100A2 (BioGRID) [PMID 33961781]; SMAD3 (BioGRID) [PMID 21965288]; SMARCA4 (BioGRID) [PMID 17599918]; SNCA (IntAct) [PMID 32814053]; SNX27 (BioGRID) [PMID 34315543]; SOD1 (IntAct) [PMID 32814053]; SRF (IntAct/BioGRID) [PMID 12397177, 14565952, 15610731, 17599918, 21965288]; SSRP1 (BioGRID) [PMID 18036521]; SUPT16H (BioGRID) [PMID 18036521]; TARDBP (IntAct) [PMID 32814053]; TCTN1 (IntAct/BioGRID) [PMID 26638075]; TDP1 (IntAct) [PMID 32814053]; TRIM25 (BioGRID) [PMID 29117863]; TRIM54 (IntAct/BioGRID) [PMID 31391242]; UCHL1 (IntAct) [PMID 32814053]; USP10 (BioGRID) [PMID 37199168]; VASP (BioGRID) [PMID 34079125]; VCL (BioGRID) [PMID 34079125].
MRTFA interacts with VIRMA (BioGRID) [PMID 29507755]; XPO1 (BioGRID) [PMID 26673895]; ZYX (BioGRID) [PMID 34079125].